Gene list: MP_WHITENED_BROWN_ADIPOSE_TISSUE_MORPHOLOGY
Species: Mus musculus
Database: MSigDB 2026.2.Mm, Mammalian Phenotype Ontology
Description: brown adipose tissue displays a morphology more closely resembling white adipose tissue (eg. unilocular lipid droplets, decreased lipid droplet numbers)
Exact source: MP:0020520

Members (8):
Plac8, Vegfb, Cox7a2l, Selenov, Mcrip2, Ninj2, Letmd1, Igf2bp2
